Gene set: RESTLESS LEGS SYNDROME
Species: Homo sapiens
Database: Enrichr library Jensen DISEASES Experimental 2025
Set type: genes associated with a disease
Resource: http://diseases.jensenlab.org/

Genes (403):
LKAAEAR1, GPR162, NBAS, CD14, PMCH, ZNF17, BAZ2B, PLAU, EXD3, OR5AU1, ZNF543, TCEA2, BDNF, MDFIC2, ARHGEF39, SIRT7, CFAP47, SLCO6A1, HDDC3, HOXB8, PARPBP, CCKBR, IRX4, TBC1D5, DLC1,
LMX1B, CCDC148, ZBTB43, DIAPH3, MSMP, ERCC6L, LMO1, WDSUB1, SH3YL1, GRIA4, VN1R1, RFNG, SKIDA1, RELN, ASB3, LAMB3, LRMDA, NOL4, KLF12, AP5Z1, PPIP5K2, ARHGEF40, CITED1, CHCHD1, MRPL36,
FILIP1, NCAN, SLC10A7, TRIB2, LIME1, FAM110C, SMPD1, YES1, CNTNAP5, CMTR1, HOXB4, ASPSCR1, NOL4L, FAM221B, PRMT8, NRARP, MLF2, KCNK13, USP5, ACTN1, FGF18, NSMF, ENOX1, NPB, UNC5B,
R3HCC1L, CD4, GPS1, EBF3, UNC45A, GCFC2, NELFB, GPR27, NUP37, ILRUN, PAM, LRRTM4, CAMK1G, SKOR1, GPR139, LRRTM3, SPAG8, MAN2A2, C8B, GSTM5, NDST4, ZFHX3, TRIM32, HOXB5, CAMTA1,
MDGA1, PCDH7, PIN4, ZNF547, NFE2L1, HNRNPC, RANBP17, GSTM2, PKHD1, IK, PKP4, CADM1, DUSP16, RPS4X, DENND3, ZNF304, MLLT10, PCYT1B, CAMK2G, CDK5RAP3, TMEM253, CDH4, HELZ2, CDCA3, SLC32A1,
ANKHD1, XCL1, GAPDH, LRRC45, PTPRS, SLC7A14, HLA-DRB1, RNASE8, P3H3, RADIL, RFC5, MYADML2, DCAF5, KDM4B, SRMS, ASNSD1, TRAPPC2B, CCDC92, ANAPC11, CREB3, HLA-G, PPP2R5C, SLC6A15, PRAC2, ZBTB37,
TLN1, UHRF1, PPP1R16B, ZFAND3, RTEL1, CHD4, TPM2, CCDC167, HOXB13, SLC24A5, PCSK2, NXPE2, NDST2, NLGN1, BORCS8, DYNC1H1, HDAC8, SLC40A1, TEX47, ZSWIM8, ANKAR, PTMS, TOX3, POLA1, LRATD1,
COPZ2, CARD18, NOTUM, ARMC6, NPM1, PTPRD, CA10, ZNF419, CCDC122, NRIP1, ATRNL1, HLA-A, EIF4E3, XKR6, NDUFS6, EPHA7, COPS7A, PRR15L, SLC37A1, MUSTN1, FASN, SEC24C, FAM114A2, POFUT4, FOXK1,
PNPLA7, PDE9A, RCCD1, LOXL4, MTMR9, PROK2, NPBWR2, HOXB7, DCAF12L2, STK33, SPATA16, STMN3, TRIM35, PCMTD2, TLX3, MATN1, STIMATE, STMN4, GBA2, TNFRSF6B, FRMD4A, SFMBT1, PYCR1, APBB1, ZNF664,
CRBN, PCYT2, PLXNA2, KCNAB1, ADGRB3, PHACTR1, TACSTD2, ACRBP, NDUFA2, MAP2K5, CBX1, MGMT, TMEM8B, TMEM156, MED12L, RIMS2, ZNF749, CTNNA3, ARFRP1, TOR4A, CER1, NOP2, RGP1, NDST3, EIF4EBP3,
ING4, PTK2B, FAM114A1, DUS1L, GMEB2, LMBRD1, CA9, ASTN2, MICALL2, BTBD9, GSTM1, HLA-DQA1, C20orf203, SETD3, SASH1, GPRC5B, EPS8L3, NCOR2, CRTAC1, FREM1, FIGN, UNCX, ENTPD8, TRIM66, SKIL,
ADCYAP1, TRPM3, HOXB6, MRPL19, SUMF1, OMA1, ALCAM, KSR2, SH3BP4, FNDC11, GNB3, TANC1, NEGR1, NOS1, TMCO6, VPS33B, PRAC1, RAC3, GSTM3, TAF4, GNAI3, SUGP2, ATXN1, HLA-DRB5, POU6F2,
BORCS5, RFXANK, NCAPD2, CLDN11, ZNF548, ARHGAP40, IGSF11, SLC35A4, ZNF219, ZNF384, CREBL2, CNGA4, DAB1, SLCO3A1, NR2C2AP, RC3H1, COX7A2, TFAP2D, CLRN1, SNRPC, LINGO2, DPYS, SQOR, DEFB112, PNPO,
COMMD7, SNX11, KCNMA1, DMAC1, POU4F2, BTRC, ATP2C1, IFFO1, MYSM1, PIK3R4, DCXR, GRIA1, TMEM161A, ZNF460, ZNF772, NPR2, TTC29, MEF2B, SERPINC1, MEIS1, ALKAL2, ASXL3, DCDC2C, BTNL2, GSTM4,
DPT, TLR1, RFLNA, GMPR, SLC25A42, LAG3, ZNF804B, NOXA1, SV2B, PTK2, CDC50A, DNAH10, RGS19, PARD3, SMARCA2, SLCO4C1, HLA-DRA, MAFG, GIN1, ROBO2, HOXB3, PRC1, PIANP, CAVIN3, SLC26A5,
TDP1, ACP1, C10orf143, SGCZ, BCL11B, TLR6, APBB3, TFAP2B, ARL4C, SRA1, TTLL6, SAMD5, GNAT2, ACTR5, SEMA6D, AMPD2, PAPOLB, LPAR5, SKAP1, HOXB9, NDRG2, MYT1, UNC13C, REELD1, CRACR2A,
ZGPAT, CENPX, HINT2
